Organism: Mus musculus (genes given as human orthologs)
Source: Harmonizome dataset MPO Gene-Phenotype Associations
Set type: phenotype
Association: gene-phenotype associations from phenotyping studies of knockout mice
Measurement: association by various assays depending on phenotype

Genes (19):
ARX, CHD7, CHN2, ID4, LEF1, LHX5, LMX1A, MBD1, MDK, NEUROD1, NFIB, NR4A3, PSEN1, PTPN6, SEMA3F, TLR3, TP73, ZBTB20, ZIC5

Gene list: abnormal hippocampus development
improper differentiation of the hippocampus (Mammalian Phenotype Ontology, MP_0000808)
Link: http://www.informatics.jax.org/searches/Phat.cgi?id=MP:0000808
